Organism: Homo sapiens
Source: Harmonizome dataset DisGeNET Gene-Disease Associations
Set type: disease
Association: gene-disease associations curated from genetic association studies
Measurement: genetic association by data aggregation from genome-wide association and other genetic association studies

Genes (9):
CAT, MYO5A, PLA2G6, PLAA, PPT1, SC5D, SHANK3, SIL1, TPP1

Gene list: Cerebellar Cortical Atrophy
Atrophy (wasting) of the cerebellar cortex. (Human Phenotype Ontology, HP_0008278)
Link: https://www.disgenet.org/browser/0/1/0/C4024710
